METYRAPONE
Homo sapiens, DGIdb

Targets (4):
- CYP11B1 (cytochrome P450 family 11 subfamily B member 1): inhibitor; GuideToPharmacology, TEND, TTD, TdgClinicalTrial
- CYP11B2 (cytochrome P450 family 11 subfamily B member 2): inhibitor; GuideToPharmacology
- CYP3A4 (cytochrome P450 family 3 subfamily A member 4): DTC
- NR1I2 (nuclear receptor subfamily 1 group I member 2): PharmGKB
